regulation of G2/M transition of mitotic cell cycle
Nakaseomyces glabratus CBS 138, Gene Ontology annotations

Any signaling pathway that modulates the activity of a cell cycle cyclin-dependent protein kinase to modulate the switch from G2 phase to M phase of the mitotic cell cycle.

Identifier: GO:0010389
Synonyms: regulation of mitotic entry
Parent terms: is a regulation of mitotic cell cycle phase transition; is a regulation of cell cycle G2/M phase transition
Regulates: regulates G2/M transition of mitotic cell cycle
Child terms with annotated genes: positive regulation of G2/M transition of mitotic cell cycle (8); negative regulation of G2/M transition of mitotic cell cycle (18)
Aspect: biological process
Evidence codes: IEA electronic annotation

Genes annotated directly (1):
- CAGL0D04620g: acts upstream of or within, IEA

Further genes annotated to more specific terms (23):
- BMH1(B)
- CAGL0A03256g
- CAGL0B03509g
- CAGL0C00473g
- CAGL0E05720g
- CAGL0F00451g
- CAGL0F00495g
- CAGL0F04741g
- CAGL0G03047g
- CAGL0I04422g
- CAGL0I09064g
- CAGL0I09504g
- CAGL0J03872g
- CAGL0J07216g
- CAGL0J11638g
- CAGL0K00605g
- CAGL0K11440g
- CAGL0L03410g
- CAGL0L06182g
- HOG1 (mitogen-activated protein kinase HOG1)
- PPH21 (serine/threonine-protein phosphatase)
- RAD53 (serine/threonine/tyrosine protein kinase RAD53)
- RIM15 (protein kinase RIM15)
